# response to amitrole

Organism: Mus musculus
Source: Gene Ontology annotations
Aspect: biological process
Evidence codes: IEA electronic annotation

Any process that results in a change in state or activity of a cell or an organism (in terms of movement, secretion, enzyme production, gene expression, etc.) as a result of an amitrole stimulus.

Genes annotated directly (1):
- Cat (catalase): involved in, IEA

Identifier: GO:0072722
Synonyms: response to 3-amino-1,2,4-triazole
Parent terms: is a response to nitrogen compound
